# Zswim4

Organism: Mus musculus
Source: miEAA, NPInter mature

microRNAs (7):
- mmu-miR-10a-3p
- mmu-miR-10b-3p
- mmu-miR-1892
- mmu-miR-1961
- mmu-miR-202-3p
- mmu-miR-488-3p
- mmu-miR-98-5p
